# RNA polymerase I general transcription initiation factor activity

Organism: Canis lupus familiaris
Source: Gene Ontology annotations
Aspect: molecular function
Evidence codes: IBA biological aspect of ancestor; IEA electronic annotation

A general transcription initiation factor activity that contributes to transcription start site selection and transcription initiation of genes transcribed by RNA polymerase I. Factors required for RNA polymerase I transcription initiation include upstream activation factor (UAF), core factor (CF), TATA binding protein (TBP) and RRN3. In all species characterized, RNA polymerase I transcribes a large polycistronic transcript that is processed into several mature rRNAs (3 or 4 depending on the species), including the large subunit rRNA (28S in humans), the small subunit rRNA (18S in humans), as well as one or two additional smaller rRNAs (the 5.8S rRNA in humans). In most species, this large rRNA transcript is the sole product of RNA polymerase I. However there are rare exceptions, such as Trypanosoma brucei, where RNA polymerase I also transcribes certain mRNAs.

Genes annotated directly (1):
- RRN3 (RNA polymerase I transcription factor RRN3): contributes to, IBA | enables, IEA

Identifier: GO:0001181
Synonyms: general RNA polymerase I transcription factor activity; RNA polymerase I transcription general initiation factor activity
Parent terms: is a general transcription initiation factor activity
